Organism: Mus musculus
Source: MSigDB 2026.2.Mm, GO biological process

Members (8):
Il2rg, Il7, Il7r, Jak1, Jak3, Stat1, Stat5a, Tslp

Set: GOBP_INTERLEUKIN_7_MEDIATED_SIGNALING_PATHWAY
interleukin-7-mediated signaling pathway
Exact source: GO:0038111
